ANKRD29
Homo sapiens, miEAA, NPInter mature

microRNAs (6):
hsa-miR-1197, hsa-miR-31-5p, hsa-miR-4262, hsa-miR-186-3p, hsa-miR-423-5p, hsa-miR-181b-3p
